Organism: Pseudomonas aeruginosa PAO1
Source: Gene Ontology annotations
Aspect: molecular function
Evidence codes: IEA electronic annotation

Genes annotated directly: enables, IEA (5):
- gltB (glutamate synthase subunit alpha)
- PA3602 (hypothetical protein)
- pdxH (pyridoxine/pyridoxamine 5'-phosphate oxidase)
- phzG1 (pyridoxamine 5'-phosphate oxidase)
- phzG2 (pyridoxamine 5'-phosphate oxidase)

Further genes annotated to more specific terms (15):
- gcvP1 (glycine dehydrogenase)
- gcvP2 (glycine dehydrogenase)
- gdhB (NAD-specific glutamate dehydrogenase)
- hcnB (hydrogen cyanide synthase subunit HcnB)
- nadB (L-aspartate oxidase)
- PA5084 (oxidoreductase)
- dauB (NAD(P)H-dependent anabolic L-arginine dehydrogenase DauB)
- dadA (D-amino acid dehydrogenase small subunit)
- hcnA (hydrogen cyanide synthase subunit HcnA)
- ldh (leucine dehydrogenase)
- PA3505 (L-aspartate dehydrogenase)
- hcnC (hydrogen cyanide synthase subunit HcnC)
- dauA (FAD-dependent catabolic D-arginine dehydrogenase DauA)
- PA4548 (D-amino acid oxidase)
- gdhA (glutamate dehydrogenase)

GO term: oxidoreductase activity, acting on the CH-NH2 group of donors
Catalysis of an oxidation-reduction (redox) reaction in which a CH-NH2 group acts as a hydrogen or electron donor and reduces a hydrogen or electron acceptor.
Identifier: GO:0016638
Parent terms: is a oxidoreductase activity
Child terms with annotated genes: D-amino-acid dehydrogenase activity (3); glutamate synthase activity (2); oxidoreductase activity, acting on the CH-NH2 group of donors, NAD or NADP as acceptor (5); oxidoreductase activity, acting on the CH-NH2 group of donors, oxygen as acceptor (5); oxidoreductase activity, acting on the CH-NH2 group of donors, disulfide as acceptor (2); glycine dehydrogenase (cyanide-forming) activity (3)
